microRNA set: CLOCK
Species: Homo sapiens
Database: miEAA, NPInter precursor

microRNAs (7):
hsa-mir-107, hsa-mir-148a, hsa-mir-148b, hsa-mir-150, hsa-mir-30c-1, hsa-mir-421, hsa-mir-6838
